Organism: Mus musculus
Source: Gene Ontology annotations
Aspect: molecular function
Evidence codes: IBA biological aspect of ancestor; IDA direct assay; IEA electronic annotation; ISO sequence orthology

Genes annotated directly (2):
- Grm3: enables, IDA PMID:7965099; IBA; ISO; IEA
- Grm2: enables, IDA PMID:7965099; IBA; ISO; IEA

GO term: group II metabotropic glutamate receptor activity
A G protein-coupled receptor that is activated by trans-1-aminocyclopentane-1,3-dicarboxylic acid (t-ACPD) and inhibits adenylate cyclase activity.
Identifier: GO:0001641
Parent terms: is a adenylate cyclase inhibiting G protein-coupled glutamate receptor activity
